microRNA set: heart trabecula formation (GO:0060347)
Species: Homo sapiens
Database: miEAA, GO Annotations indirect mature

microRNAs (147):
hsa-let-7a-5p, hsa-let-7b-5p, hsa-let-7c-5p, hsa-let-7d-5p, hsa-let-7e-5p, hsa-let-7f-5p, hsa-let-7g-5p, hsa-let-7i-5p, hsa-miR-101-3p, hsa-miR-103a-3p, hsa-miR-106a-3p, hsa-miR-107, hsa-miR-1238-3p, hsa-miR-1250-3p, hsa-miR-126-3p, hsa-miR-1277-5p, hsa-miR-128-3p, hsa-miR-130b-5p, hsa-miR-136-3p, hsa-miR-137-3p, hsa-miR-144-3p, hsa-miR-151a-5p, hsa-miR-151b, hsa-miR-15a-5p, hsa-miR-15b-5p,
hsa-miR-16-5p, hsa-miR-181a-5p, hsa-miR-181b-5p, hsa-miR-181c-5p, hsa-miR-181d-5p, hsa-miR-186-5p, hsa-miR-192-5p, hsa-miR-193b-3p, hsa-miR-195-5p, hsa-miR-196a-5p, hsa-miR-196b-5p, hsa-miR-202-3p, hsa-miR-21-5p, hsa-miR-215-5p, hsa-miR-216a-3p, hsa-miR-218-5p, hsa-miR-25-3p, hsa-miR-26b-5p, hsa-miR-27a-3p, hsa-miR-27b-3p, hsa-miR-30b-5p, hsa-miR-3125, hsa-miR-3150b-3p, hsa-miR-3183, hsa-miR-32-5p,
hsa-miR-320a-3p, hsa-miR-329-3p, hsa-miR-330-3p, hsa-miR-335-5p, hsa-miR-33a-3p, hsa-miR-3606-3p, hsa-miR-362-3p, hsa-miR-363-3p, hsa-miR-367-3p, hsa-miR-3672, hsa-miR-3681-3p, hsa-miR-369-3p, hsa-miR-369-5p, hsa-miR-3690, hsa-miR-374a-5p, hsa-miR-374b-5p, hsa-miR-375-3p, hsa-miR-377-3p, hsa-miR-382-3p, hsa-miR-3916, hsa-miR-3925-5p, hsa-miR-3941, hsa-miR-410-3p, hsa-miR-424-5p, hsa-miR-4261,
hsa-miR-4262, hsa-miR-4271, hsa-miR-4282, hsa-miR-4310, hsa-miR-433-3p, hsa-miR-4458, hsa-miR-4496, hsa-miR-4500, hsa-miR-451b, hsa-miR-4638-3p, hsa-miR-4723-3p, hsa-miR-4725-3p, hsa-miR-4753-3p, hsa-miR-4784, hsa-miR-4789-3p, hsa-miR-497-5p, hsa-miR-499a-3p, hsa-miR-499b-3p, hsa-miR-5011-5p, hsa-miR-505-5p, hsa-miR-513a-3p, hsa-miR-513a-5p, hsa-miR-513c-3p, hsa-miR-541-5p, hsa-miR-543,
hsa-miR-548a-3p, hsa-miR-548ae-3p, hsa-miR-548ah-3p, hsa-miR-548aj-3p, hsa-miR-548am-3p, hsa-miR-548aq-3p, hsa-miR-548ar-3p, hsa-miR-548az-3p, hsa-miR-548c-3p, hsa-miR-548e-3p, hsa-miR-548f-3p, hsa-miR-548j-3p, hsa-miR-548x-3p, hsa-miR-5582-3p, hsa-miR-561-5p, hsa-miR-5681a, hsa-miR-5692b, hsa-miR-5692c, hsa-miR-577, hsa-miR-582-5p, hsa-miR-603, hsa-miR-6077, hsa-miR-670-3p, hsa-miR-6715a-3p, hsa-miR-6769b-3p,
hsa-miR-6780a-3p, hsa-miR-6780b-5p, hsa-miR-6783-5p, hsa-miR-6817-3p, hsa-miR-6830-5p, hsa-miR-6835-3p, hsa-miR-6838-5p, hsa-miR-6859-5p, hsa-miR-6864-3p, hsa-miR-6873-3p, hsa-miR-6881-3p, hsa-miR-7110-3p, hsa-miR-7111-3p, hsa-miR-7157-5p, hsa-miR-8485, hsa-miR-873-3p, hsa-miR-889-3p, hsa-miR-92a-3p, hsa-miR-92b-3p, hsa-miR-96-3p, hsa-miR-98-5p, hsa-miR-99a-5p
